Organism: Rattus norvegicus
Source: Gene Ontology annotations
Aspect: biological process
Evidence codes: ISO sequence orthology

Genes annotated directly (1):
- Spns2 (SPNS lysolipid transporter 2, sphingosine-1-phosphate): acts upstream of or within, ISO

Further genes annotated to more specific terms (1):
Ihh

GO term: regulation of eye pigmentation
Any process that modulates the frequency, rate or extent of establishment of a pattern of pigment in the eye of an organism.
Identifier: GO:0048073
Parent terms: is a regulation of developmental pigmentation
Regulates: regulates eye pigmentation
Child terms with annotated genes: negative regulation of eye pigmentation (1)
